Gene set: MP_ABNORMAL_SPLEEN_PERIARTERIOLAR_LYMPHOID_SHEATH_MORPHOLOGY
Species: Mus musculus
Database: MSigDB 2026.2.Mm, Mammalian Phenotype Ontology
Description: any structural anomaly of the area of the spleen in which T cells surround the central arteriole
Exact source: MP:0002358

Members (14):
Nkx2-3, Tom1l2, Ltbr, Nfkb2, Tcirg1, Lat, H2-Ab1, Il2rb, Sgpl1, Tnfrsf13b, Ccr7, Lta, Jak3, Ighm
